Organism: Arabidopsis thaliana
Source: Gene Ontology annotations (part 3 of 3)
Aspect: biological process
Further genes annotated only to more specific terms: 474
Evidence codes: IBA biological aspect of ancestor; IDA direct assay; IEA electronic annotation; IEP expression pattern; IGI genetic interaction; IMP mutant phenotype; IPI physical interaction; ISS sequence or structural similarity; TAS traceable author statement

Genes annotated directly, continued:
- NF-YB11: acts upstream of or within, TAS PMID:11118137
- MYB113 (myb domain protein 113): acts upstream of or within, TAS PMID:11118137 | involved in, IBA
- BT4: acts upstream of or within, TAS PMID:10748221 | involved in, IEA
- ERF3: acts upstream of or within, IDA PMID:10715325 | involved in, IEA; IBA
- MYB97: acts upstream of or within, TAS PMID:11118137 | involved in, IBA
- ABI5: acts upstream of or within, IMP PMID:10760247; TAS PMID:11019812 | involved in, IEA
- AT5G55580: acts upstream of or within, IEP PMID:32779277
- NAC024: acts upstream of or within, TAS PMID:11118137 | involved in, IEA
- APL (Homeodomain-like superfamily protein): acts upstream of or within, TAS PMID:11118137
- AT5G12850: acts upstream of or within, TAS PMID:11118137 | involved in, IEA
- AT3G46070: acts upstream of or within, TAS PMID:11118137
- AHL1: involved in, IDA PMID:39136690
- AT1G69170: acts upstream of or within, TAS PMID:11118137
- MRL7: acts upstream of or within, IMP PMID:21515910 | involved in, IEA; IBA
- SZF1 (salt-inducible zinc finger 1): acts upstream of or within, TAS PMID:11118137 | involved in, IEA
- AT1G10120 (basic helix-loop-helix (bHLH) DNA-binding superfamily protein): acts upstream of or within, TAS PMID:11118137 | involved in, IEA
- OZF2: acts upstream of or within, TAS PMID:11118137; IDA PMID:20840511 | involved in, IEA
- MYC4: acts upstream of or within, TAS PMID:11118137 | involved in, IEA; IBA
- AT3G45260: acts upstream of or within, TAS PMID:11118137 | involved in, IEA
- TLP3: acts upstream of or within, TAS PMID:11118137 | involved in, IEA
- SMB: involved in, IMP PMID:20197506; IEA; IBA
- AT2G31220: acts upstream of or within, TAS PMID:11118137; IEP PMID:26216374 | involved in, IEA; IBA
- AT1G05290: acts upstream of or within, TAS PMID:11118137
- AT1G60300: acts upstream of or within, TAS PMID:11118137 | involved in, IEA
- ZFP11: acts upstream of or within, TAS PMID:11118137 | involved in, IBA; IEA
- AT1G66420: acts upstream of or within, TAS PMID:12535344 | involved in, IEA
- AT1G06170: acts upstream of or within, TAS PMID:11118137; IEP PMID:26216374 | involved in, IEA; IBA
- ERF11: acts upstream of or within, TAS PMID:11487705 | involved in, IEA; IBA
- bHLH115: acts upstream of or within, TAS PMID:11118137 | involved in, IEA
- FLN2: involved in, IMP PMID:24019900
- AT1G76880: acts upstream of or within, TAS PMID:11118137 | involved in, IEA
- AT4G31420: acts upstream of or within, TAS PMID:11118137
- AT2G38250: acts upstream of or within, TAS PMID:11118137 | involved in, IEA
- AT5G27650: involved in, IMP PMID:29314758; IEA
- AT2G31370: acts upstream of or within, IDA PMID:1844885 | involved in, IEA; IBA
- AT4G25410: acts upstream of or within, TAS PMID:11118137 | involved in, IEA
- RL6: acts upstream of or within, TAS PMID:11118137
- BBX19: acts upstream of or within, TAS PMID:11118137 | involved in, IBA; IEA
- AT4G24060: acts upstream of or within, TAS PMID:11118137 | involved in, IEA; IBA
- RSL4: acts upstream of or within, TAS PMID:11118137 | involved in, IEA
- NIG1: acts upstream of or within, TAS PMID:11118137 | involved in, IEA; IBA
- PIL1: acts upstream of or within, TAS PMID:11118137 | involved in, IEA
- AT1G29160: acts upstream of or within, TAS PMID:11118137 | involved in, IEA
- MYB115: acts upstream of or within, TAS PMID:11118137 | involved in, IBA
- AT5G10120: acts upstream of or within, TAS PMID:11118137 | involved in, IEA
- AT4G29930: acts upstream of or within, TAS PMID:11118137 | involved in, IBA; IEA
- POL: acts upstream of or within, IGI with PLL1 PMID:17079273 | involved in, IEA
- MDA1: involved in, IDA PMID:31128276; IMP PMID:31128276
- TCP5: acts upstream of or within, TAS PMID:11118137
- AT3G05430: involved in, ISS; IEA
- RR20: acts upstream of or within, TAS PMID:11118137 | involved in, IBA
- AT1G68200: acts upstream of or within, TAS PMID:11118137 | involved in, IEA
- DAZ1: acts upstream of or within, TAS PMID:11118137
- RSL2: acts upstream of or within, TAS PMID:11118137 | involved in, IEA
- AT1G25550: acts upstream of or within, TAS PMID:11118137 | involved in, IEA
- AT2G28710: acts upstream of or within, TAS PMID:11118137
- AT2G42660: acts upstream of or within, TAS PMID:11118137 | involved in, IEA
- ABI3: acts upstream of or within, TAS PMID:11019812 | involved in, IBA
- INO80: acts upstream of or within, IMP PMID:15525519
- AT3G50650: acts upstream of or within, TAS PMID:11118137 | involved in, IBA
- NF-YB6: acts upstream of or within, TAS PMID:11118137 | involved in, IEA
- HSFA3: acts upstream of or within, IDA PMID:17999647 | involved in, IEA
- AT4G00200 (AT hook motif DNA-binding family protein): involved in, IDA PMID:39136690
- AT2G36340 (DNA-binding storekeeper protein-related transcriptional regulator): acts upstream of or within, TAS PMID:12535344 | involved in, IEA
- SCL13: acts upstream of or within, TAS PMID:11118137 | involved in, IBA
- AT3G19360: acts upstream of or within, TAS PMID:11118137 | involved in, IEA
- SPL12: acts upstream of or within, TAS PMID:11118137
- AKR2B (ankyrin repeat-containing 2B): acts upstream of or within, TAS PMID:12218065
- AT3G25990: acts upstream of or within, TAS PMID:11118137 | involved in, IEA
- LIL3:1: acts upstream of or within, TAS PMID:11118137
- RR18: acts upstream of or within, TAS PMID:11118137 | involved in, IBA
- AT5G50010: acts upstream of or within, TAS PMID:12897250
- MYB116: acts upstream of or within, TAS PMID:11118137 | involved in, IEA
- AT3G04410: acts upstream of or within, TAS PMID:11118137 | involved in, IEA
- SMZ: acts upstream of or within, TAS PMID:7756828 | involved in, IEA; IBA
- PHR1: acts upstream of or within, TAS PMID:11118137
- NAC023: acts upstream of or within, TAS PMID:11118137 | involved in, IEA
- AT4G18450: acts upstream of or within, TAS PMID:10715325 | involved in, IEA; IBA
- AT4G25400: acts upstream of or within, TAS PMID:11118137 | involved in, IEA
- ERF-1: acts upstream of or within, IDA PMID:10715325 | involved in, IEA; IBA
- ABF3: acts upstream of or within, TAS PMID:11019812 | involved in, IEA
- ERF2: acts upstream of or within, IDA PMID:10715325 | involved in, IEA; IBA
- BHLH92: acts upstream of or within, TAS PMID:11118137
- MYBC1: acts upstream of or within, TAS PMID:11118137 | involved in, IEA
- PTAC5: involved in, IMP PMID:23922206
- AT3G10040: acts upstream of or within, TAS PMID:11118137
- SPL1: acts upstream of or within, TAS PMID:11118137
- BLI: acts upstream of or within, IMP PMID:20647345 | involved in, IBA
- AT5G65590 (Dof-type zinc finger DNA-binding family protein): acts upstream of or within, TAS PMID:11118137 | involved in, IEA; IBA
- AT5G23280: acts upstream of or within, TAS PMID:11118137
- AT3G27860 (Tudor/PWWP/MBT superfamily protein): involved in, ISS
- DOF2: acts upstream of or within, TAS PMID:11118137 | involved in, IEA; IBA
- AT5G45580 (Homeodomain-like superfamily protein): acts upstream of or within, TAS PMID:11118137 | involved in, IBA
- AT5G05790: acts upstream of or within, TAS PMID:11118137 | involved in, IEA
- AT2G33550: acts upstream of or within, TAS PMID:11118137 | involved in, IBA
- MYB117: acts upstream of or within, TAS PMID:11118137 | involved in, IBA
- AT1G67310: acts upstream of or within, TAS PMID:12218065 | involved in, IEA
- MYB56: acts upstream of or within, TAS PMID:11118137 | involved in, IBA
- BPEp: acts upstream of or within, TAS PMID:11118137 | involved in, IEA
- AT5G54630: acts upstream of or within, TAS PMID:11118137
- AT1G76580: acts upstream of or within, TAS PMID:11118137
- LAS: acts upstream of or within, TAS PMID:11118137 | involved in, IBA
- SUF4: acts upstream of or within, TAS PMID:11118137; IMP PMID:17138694 | involved in, IBA
- ERF1: acts upstream of or within, TAS PMID:10715325 | involved in, IEA; IBA
- ETT (Transcriptional factor B3 family protein / auxin-responsive factor AUX/IAA-like protein): acts upstream of or within, TAS PMID:9409666 | involved in, IEA; IBA
- BPG2: involved in, IMP PMID:19919572
- TLP8: acts upstream of or within, TAS PMID:11118137 | involved in, IEA
- MYB105: acts upstream of or within, TAS PMID:11118137 | involved in, IBA
- RAP2.7: acts upstream of or within, TAS PMID:8742706 | involved in, IEA; IBA
- MYB104 (myb domain protein 104): acts upstream of or within, TAS PMID:11118137 | involved in, IEA
- FZF: acts upstream of or within, TAS PMID:11118137
- FBH4: acts upstream of or within, TAS PMID:11118137 | involved in, IEA
- BBX18: acts upstream of or within, TAS PMID:11118137 | involved in, IBA; IEA
- HB25 (homeobox protein 25): acts upstream of or within, IMP PMID:24335333 | involved in, IBA
- BZS1: acts upstream of or within, TAS PMID:11118137 | involved in, IBA; IEA
- IDD5: acts upstream of or within, TAS PMID:11118137 | involved in, IEA
- YAB5: acts upstream of or within, TAS PMID:11118137
- HCA2: acts upstream of or within, TAS PMID:11118137 | involved in, IEA
- NF-YC10: acts upstream of or within, TAS PMID:11118137 | involved in, IBA
- SCRM2: acts upstream of or within, TAS PMID:11118137 | involved in, IBA
- TAC1: acts upstream of or within, TAS PMID:11118137 | involved in, IBA; IEA
- AT1G68670: acts upstream of or within, TAS PMID:11118137 | involved in, IEA
- AT4G35610: acts upstream of or within, TAS PMID:11118137 | involved in, IBA
- JKD: acts upstream of or within, TAS PMID:11118137 | involved in, IEA
- AT3G10470: acts upstream of or within, TAS PMID:11118137
- AT1G04880: acts upstream of or within, TAS PMID:11118137
- AT5G54360: acts upstream of or within, TAS PMID:11118137
- RAD51: acts upstream of or within, IDA PMID:21149701
- SCL14: acts upstream of or within, TAS PMID:11118137 | involved in, IBA
- AIF1: acts upstream of or within, TAS PMID:11118137 | involved in, IEA; IBA
- VND7: acts upstream of or within, TAS PMID:16103214 | involved in, IEA
- GT-1 (Homeodomain-like superfamily protein): acts upstream of or within, TAS PMID:11118137 | involved in, IEA
- TCP12: acts upstream of or within, TAS PMID:11118137
- ARR4: acts upstream of or within, TAS PMID:12068096 | involved in, IBA; IEA
- AT5G66940: acts upstream of or within, TAS PMID:11118137 | involved in, IEA; IBA
- JMJ14: acts upstream of or within, TAS PMID:11118137 | involved in, IEA
- APRR8: acts upstream of or within, TAS PMID:12068096 | involved in, IBA
- ABF4: acts upstream of or within, TAS PMID:11019812 | involved in, IEA
- AT2G29660: acts upstream of or within, TAS PMID:11118137
- SIGA: involved in, IDA PMID:20498041; IEA; IBA
- SPL9: acts upstream of or within, TAS PMID:11118137
- AT1G31050: acts upstream of or within, TAS PMID:11118137 | involved in, IEA
- AT5G40340: involved in, IMP PMID:29314758; IEA
- BBX15: acts upstream of or within, TAS PMID:11118137 | involved in, IBA; IEA

Genes annotated directly: involved in, IEA; IBA (329):
ABR1, AHBP-1B, AIL7, ANAC087, ANL2, ARF10, ARF11, ARF12, ARF16, ARF18, ARF19, ARF2, ARF4, ARF6, AT1G01250, AT1G02210, AT1G09250, AT1G12630, AT1G12890, AT1G18950, AT1G19210, AT1G22810, AT1G23965, AT1G23995, AT1G28160,
AT1G33760, AT1G50680, AT1G51120, AT1G63040, AT1G64625, AT1G71450, AT1G71520, AT1G72570, AT1G77200, AT1G80580, AT2G12900, AT2G13150, AT2G18969, AT2G21230, AT2G21235, AT2G31215, AT2G33710, AT2G40620, AT2G41710, AT2G44940, AT3G12977, AT3G16280, AT3G32090, AT3G56520, AT3G60490,
AT4G00940, AT4G13040, AT4G16750, AT4G26170, AT4G30410, AT4G31060, AT4G32800, AT5G01305, AT5G07310, AT5G07580, AT5G21960, AT5G43410, AT5G51190, AT5G52020, AT5G56770, AT5G61590, AT5G61890, ATAF1, ATAF2, ATAUX2-11, ATML1, AXR3, bZIP16, BZIP25, bZIP68,
BZIP9, BZO2H1, BZO2H3, CBF1, CBF2, CBF4, CEJ1, CGA1, CRF1, CRF9, CUC1, CUC2, CUC3, DDF1, ddf2, DEAR2, DEAR3, DREB1A, EBP, EMB1135, EMB1444, ERF104, ERF110, ERF13, ERF14,
ERF38, ERF6, ERF71, ERF9, ESE1, ESR1, ET2, FEZ, GATA19, GATA20, GBF1, GBF2, GBF3, GL2, GRF1, GRF2, GRF3, GRF4, GRF5, GRF6, GRF7, GRF8, GRF9, HAT1, HAT14,
HAT2, HAT22, HAT3, HAT9, HB-1, HB-2, HB-7, HB17, HB18, HB22, HDG1, HDG11, HDG12, HDG2, HDG3, HDG4, HRD, IAA1, IAA10, IAA11, IAA12, IAA13, IAA14, IAA16, IAA18,
IAA19, IAA2, IAA20, IAA28, IAA29, IAA30, IAA31, IAA32, IAA33, IAA34, IAA5, IAA6, IAA7, IBH1, KAN, LEP, LOV1, MYB108, MYB121, MYB2, MYB21, MYB24, MYB27, MYB305, MYB33,
MYB57, MYB59, MYB62, MYB78, MYB79, MYC2, NAC001, NAC003, NAC004, NAC005, NAC006, NAC010, NAC014, NAC016, NAC017, NAC019, NAC025, NAC028, NAC032, NAC036, NAC038, NAC041, NAC042, NAC044, NAC045,
NAC046, NAC047, NAC049, NAC053, NAC057, NAC058, NAC062, NAC071, NAC073, NAC075, NAC080, NAC082, NAC083, NAC084, NAC085, NAC086, NAC088, NAC090, NAC094, NAC095, NAC096, NAC097, NAC099, NAC1, NAC100,
NAC102, NAC103, NAC13, NAC2, NAC3, NAC6, NAM, NAP, OBF5, OBP1, OBP3, ORA47, P1R1, PAN, PAP2, PAR1, PAR2, PDF2, PLT1, PLT2, PUCHI, RAP2.1, RAP2.10, RAP2.12, RAP2.2,
RAP2.6, Rap2.6L, RAP2.9, RLT2, RRTF1, SHY2, SIG2, SIG4, SIGC, SIGE, SIGF, SOG1, TDR1, TGA1, TGA10, TGA3, TGA4, TGA6, TGA7, TGA9, TIP, TOE2, TTG2, UNE4, VIP1,
WRI1, WRI4, WRKY10, WRKY11, WRKY12, WRKY13, WRKY15, WRKY17, WRKY18, WRKY20, WRKY21, WRKY23, WRKY24, WRKY25, WRKY26, WRKY28, WRKY3, WRKY32, WRKY33, WRKY34, WRKY36, WRKY38, WRKY39, WRKY4, WRKY40,
WRKY43, WRKY45, WRKY47, WRKY48, WRKY49, WRKY50, WRKY51, WRKY55, WRKY56, WRKY57, WRKY58, WRKY59, WRKY60, WRKY61, WRKY62, WRKY65, WRKY68, WRKY69, WRKY7, WRKY71, WRKY72, WRKY74, WRKY75, WRKY8, WRKY9,
XND1, ZAP1, ZML1, ZML2

Genes annotated directly: involved in, IEA (671):
TCP20, HB51, NF-YB10, FRS10, GATA23, HMGB6, AT1G01210, RAV2, AT5G49470, B70, STM, ATHB54, AGL91, AT4G18870, CRF11, AT1G48150, DPA, EMF2, AT4G37280, RAV1, WRKY29, CRF12, AT4G37435, AT4G38070, VOZ1,
HB-3, AT4G13620, TAF14, STY2, MYB60, AT3G06630, TSO1, BEL10, FRS11, AT1G27270, NF-YA6, AT1G27250, AT1G55650, MEE3, AT1G27240, GTL1, AT4G04555, AT1G05710, AT1G35890, SHA, AT1G29220, PRE1, RPL, NAC050, AT5G09240,
AT1G64800, AT5G25580, BPC1, EEL, NTL8, CRF3, bZIP7, bZIP6, AL3, AT1G77570, AGL83, AT2G34140, AT1G27050, AT2G20100, LRP1, HMG, bZIP58, HMGB1, LFY, NF-YB2, KNAT5, AL7, NAC070, AT1G02740, AT5G27944,
CIL, AT1G23810, bZIP2, AGL42, SHP1, AGL95, TPR3, ABF2, AGL55, AT5G16100, SNL5, TEM1, MYB47, AT4G12050, AT1G49830, DAG2, WRKY6, NF-YA9, AT3G09735, AT4G23050, AT5G18450, BRM, AT5G14370, AFO, bZIP70,
NF-YC11, AT3G59580, AGL58, MYB92, CRF8, AtHB23, FLC, AT1G14490, WRKY14, BZIP60, AT5G44080, TCP1, HYH, AHL22, SVP, MYB112, WRKY31, AT1G18340, AT4G07950, RRS1, SRS3, MYB9, RAP2.4, AT5G64420, FIS2,
AGL43, AT1G63490, IAA8, AHL18, VRN2, GTE6, PHL1, AT4G20340, AHL19, AT3G61310, PHV, WHY1, WOX11, AT2G36560, FRS5, DPBF2, CIB1, HSFB2A, AT1G63470, AL2, WRKY19, NST1, AT-HSFA7B, BNQ2, AT4G28140,
AT1G77640, CRF6, AT4G26370, AT2G31730, AT4G12750, AT3G57600, AGL102, AT1G10586, BZIP61, NAC012, CAL, BPC2, HSFC1, AT5G18037, WOX8, AT1G26470, bZIP1, AT1G15790, AT1G17520, AT5G67010, AT5G38620, AT1G24210, TPL, AT5G46640, BIM2,
NAC065, NTM1, HSF1, TT1, AT5G15025, AT2G20350, FRS8, NAC015, BLH7, AT1G63480, BPC6, AHL20, SRS8, AT5G54340, AT3G12320, bZIP44, GATA10, AT2G45850, AGL34, AT1G31150, RHA1, AT4G00238, HSFA2, NF-YA10, AT5G04395,
MYB95, MYB72, HSFA6A, LSD1, AT5G04840, WRKY30, AGL51, HMGA, AT5G32670, AGF2, NF-YA8, AT2G13960, HB16, AT3G24860, STY1, AT4G31685, AT4G25800, TRFL7, TTR1, TINY2, HSFA9, WRKY35, SNL1, BPC7, AT3G01030,
3xHMG-box1, BZIP53, CRF7, AGL16, AGL94, HSFB4, MYB43, AT1G72350, PHB, HSFA8, AT5G38690, VOZ2, HUA2, NAC069, WHY3, AT1G72740, AT3G24093, AT4G19630, SEP2, E2F3, AGL89, MYB85, NAC020, WRKY22, AT5G49420,
MAF5, BS1, TRFL3, AtMg00940, WRKY53, AT5G37420, AT2G13985, AT4G16141, SNL6, NAC067, WRKY67, bZIP52, AT4G32295, AT4G28811, AT4G03250, AT4G25320, AT1G67270, AGL8, WRKY42, NAC060, HMGB4, MYB13, SEP4, RHD6, AGL72,
GATA13, KIWI, RL1, AT2G23530, SEP1, COL2, DEL3, HSFA1D, BPC4, IAA9, AL6, AT4G20810, ATWHY2, WOX12, AT1G17310, GOA, FRS12, AT1G27260, AT1G14580, CRF4, AT2G17150, REV, AT4G06598, ATHB13, AT2G14045,
AGL24, ATMYC1, AT1G62975, AT1G24230, HSFB3, AGF1, DEL1, BZIP49, AT2G33720, AT1G24250, KNAT3, AT3G20640, AGL15, AT1G03040, MYB31, BZIP28, SNL3, AT4G37110, AT3G06620, RKD3, HMGB5, SHN1, AT3G13180, AT4G20330, 3xHMG-box2,
DOT5, BLH11, MYB17, FRS2, AT5G62570, JMJD5, SPT42, KNAT1, HSF3, ATE2F2, HB20, SRS5, MYB89, TRFL6, AT1G64380, HSF4, AT5G24352, HSI2, AT3G05860, FAR1, AGL99, AT3G22961, AT2G40350, HSFA7A, ESE2,
AGL54, bHLH121, AT3G22100, AT3G19070, FRS6, BNQ3, AT5G01200, GATA15, AT1G10100, AT2G18750, AT4G04605, BLH8, NF-YB7, AGL71, AT1G18960, AGL96, CRF5, AT1G79950, AT5G49700, DEL2, HB40, AT3G54500, SRS6, BLH4, FMA,
GAS41, AT2G22200, GATA12, NAC066, GATA2, SRS4, AGL78, KELP, bZIP43, CO, AT5G51590, PHYE, CRF2, DAG1, KNAT4, HB53, GATA17, GBF4, PIF4, GATA26, AT4G39780, AT4G01280, FHY3, AT1G12540, WRKY64,
AT5G58900, GATA1, AT5G26630, AT4G05170, bZIP, AGL77, BZIP27, BZIP24, AT1G27660, HSFA1E, MYB74, AT5G58340, bZIP23, AT1G44830, RL3, AT1G58220, TT16, MED31, AT5G15040, AT4G21010, AT4G17950, AT3G24150, AT1G75490, AGL67, BLH3,
AT1G70030, AGL21, RL4, ATHB-15, SHN3, JAG, bZIP48, AT3G52250, DREB2A, GATA3, PHYA, MYB51, AGL20, AGL46, AT2G24300, TRFL5, HMGB3, AT2G14760, IDD4, WSIP2, TPR1, GATA5, BME3, DREB19, GATA29,
HIRA, MYB10, SOL1, AP3, AT4G17800, ZFP1, YAB2, BLH1, MYB106, MAF3, TRB2, AGL50, BAM7, AT4G00130, LCL1, SPL3, PIL6, GATA4, AT2G34450, AT5G50915, BMY2, AGL6, AT5G64170, MYB53, AT1G64530,
DREB2C, AGL12, DREB26, ESE3, NF-YB8, FRS7, AT5G26865, BEL1, AT5G08565, AT1G09710, bZIP42, AT1G03280, PTAC12, GATA16, PI, ESC, TDF1, bHLH11, PHYC, AGL18, AGL64, COL3, SRS7, MAF4, AT1G35490,
AT1G78915, SHP2, SNL4, PHYD, BPC3, bZIP75, AGL59, SHI, tny, GATA11, AT3G52860, ELF8, RL5, NAC052, AT2G25420, KDR, AT5G44260, SYD, AT-HSFA5, AT3G13350, KNAT6, bZIP3, AT3G14880, FRS3, AT3G06640,
TRFL8, BLH2, AT5G07160, ATH1, AT5G67000, AT1G55950, AT5G18230, SHB, PEI1, KNAT2, MYB16, HMGB2, WOX4, AT1G70270, AT4G22810, AT1G22190, PIL2, AT3G10590, AT1G67780, AT1G66810, NF-YA7, SHL1, AT5G15030, PHYB, GATA6,
AT1G27220, AGL48, BLH5, TPR2, KNAT7, GATA7, NF-YB5, SEP3, BLH6, MYB30, DREB2B, AGL76, HB6, AGL19, AT1G58110, AGL98, AGL44, AT4G36590, AGL33, SNL2, NRB4, bZIP19, GATA9, AT-HSFB2B, AGL52,
AT3G57980, IMB1, LD, AT1G19490, AT1G20640, AT5G06980, NF-YB3, MYB15, TT8, AGL39, NAC027, AT1G19485, HB-12, AGL57, AT5G65130, AT2G37120, AT1G15320, AT1G24220, SUVR5, AT1G67890, SHN2, TCP16, AL1, AT2G42940, GBF6,
EDF3, AT1G07705, MED32, PRE5, TRB3, MYB76, AG, AGL79, AL4, NUB, AT5G57580, AT5G55690, NAC089, bZIP5, MYB107, RKD4, AT1G24200, AGL56, AT1G11490, AT4G31000, NAC048, AT5G43175, E2F1, AT1G27280, WRKY66,
NLP7, BZIP34, FRS9, HSFA6B, RAP2.11, NF-YA4, AT5G52660, GT2, WRKY54, NAC074, DPB, AP1, MYB93, AT3G53370, AT3G46565, bZIP4, AT5G47290, AGL14, COL1, MYB99, WRKY27, ASG4, WRKY41, SAP, CRF10,
PLL3, AT1G75710, HB52, GL3, FRS1, INO, HB-8, RHL41, LEC1, ERF53, AT1G61660, NF-YA5, AGL13, AGL17, FRS4, GATA27, AT4G28990, AT5G35610, BPC5, AL5, HB5

Genes annotated directly: involved in, IBA (222):
APRR4, ARP5, ARP9, ARR11, AS2, ASHH1, ASHH3, ASHH4, ASL5, ASL9, ASML2, AT1G02750, AT1G07520, AT1G16640, AT1G18270, AT1G19330, AT1G28080, AT1G29010, AT1G29270, AT1G33420, AT1G64253, AT2G01810, AT2G16210, AT2G17930, AT2G20110,
AT2G29065, AT2G32310, AT2G34010, AT2G35310, AT2G40435, AT3G02420, AT3G06160, AT3G06220, AT3G06760, AT3G07260, AT3G10585, AT3G16160, AT3G16230, AT3G46770, AT3G53310, AT3G56220, AT4G02200, AT4G04404, AT4G26920, AT4G27900, AT4G34400, AT4G36080, AT5G09780, AT5G13250, AT5G15060,
AT5G18090, AT5G24680, AT5G25470, AT5G25475, AT5G25790, AT5G39240, AT5G46550, AT5G46915, AT5G55660, AT5G56200, AT5G57720, AT5G57760, AT5G60130, AT5G60140, AT5G60142, BBX30, BET10, BET9, bHLH093, BRCA2B, CPC, CPL3, DUO3, EFS, ETC1,
FHA2, FUS3, FWA, GAI, GTE8, HB23, HB24, HB26, HB27, HB28, HB30, HB31, HB32, HB33, HB34, HDG10, HDG7, HDG8, HDG9, HOS10, HRB1, ICE1, LAF1, LBD1, LBD10,
LBD11, LBD13, LBD15, LBD2, LBD21, LBD22, LBD23, LBD24, LBD25, LBD26, LBD27, LBD28, LBD32, LBD35, LBD4, LBD5, LBD7, LBD8, LBD9, LEC2, LOB, LSH1, LSH10, LSH2, LSH3,
LSH4, LSH5, LSH6, LSH7, LSH8, LSH9, MIF1, MIF2, MIF3, MS1, MSI1, MSI2, MSI3, MYB0, MYB1, MYB101, MYB11, MYB111, MYB114, MYB118, MYB119, MYB12, MYB120, MYB26, MYB3,
MYB32, MYB36, MYB37, MYB3R2, MYB4, MYB46, MYB5, MYB52, MYB54, MYB6, MYB61, MYB64, MYB66, MYB7, MYB82, MYB83, MYB84, MYB86, MYB87, MYR1, MYR2, NF-YC12, NF-YC13, NFXL1, NFXL2,
NGA1, NGA2, NGA4, NPX1, OFP17, PAT1, PFS2, PRMT10, PRMT11, PRMT1A, PRMT3, PRMT4A, PRMT4B, PRMT6, PRMT7, PRS, RAX2, REM22, RGL1, RGL2, RGL3, RR1, RR10, RR12, RR13,
RR14, RR2, SCR, SDG4, SHR, SKB1, SPL, STO, TT2, UNE16, VAL3, VDD, VRN1, WOX1, WOX10, WOX14, WOX2, WOX5, WOX7, ZF1, ZF3, ZFHD1

Genes annotated directly: involved in, IBA; IEA (30):
- MYB81 (myb domain protein 81)
- MYB67 (myb domain protein 67)
- MYB69 (myb domain protein 69)
- MYB50 (myb domain protein 50)
- BBX9 (B-box type zinc finger protein with CCT domain-containing protein)
- AS1 (myb-like HTH transcriptional regulator family protein)
- MYB20 (myb domain protein 20)
- TCL2 (Homeodomain-like superfamily protein)
- HB21 (homeobox protein 21)
- BBX8 (B-box type zinc finger protein with CCT domain-containing protein)
- PAP1
- MYB40 (myb domain protein 40)
- AT1G74840 (Homeodomain-like superfamily protein)
- AT1G07050 (CCT motif family protein)
- AT3G10595 (Duplicated homeodomain-like superfamily protein)
- MYB19 (myb domain protein 19)
- ZAT6 (6)
- MYBL2 (MYB-like 2)
- AT1G19000 (Homeodomain-like superfamily protein)
- AT1G49900
- ZF2 (zinc-finger protein 2)
- MYB70 (myb domain protein 70)
- AT3G10580 (Homeodomain-like superfamily protein)
- STZ (salt tolerance zinc finger)
- MYB3R-3 (myb domain protein 3r-3)
- MYB68 (myb domain protein 68)
- AT1G49010 (Duplicated homeodomain-like superfamily protein)
- MYB3R-5 (myb domain protein 3r-5)
- MYB45 (myb domain protein 45)
- SUP (C2H2 and C2HC zinc fingers superfamily protein)

GO term: regulation of DNA-templated transcription
Any process that modulates the frequency, rate or extent of cellular DNA-templated transcription.
Identifier: GO:0006355
Synonyms: regulation of cellular transcription, DNA-dependent; regulation of transcription, DNA-dependent; regulation of transcription, DNA-templated
Parent terms: is a regulation of gene expression; is a regulation of RNA biosynthetic process
Regulates: regulates DNA-templated transcription
Child terms with annotated genes: regulation of transcription by RNA polymerase I (6); regulation of transcription by RNA polymerase II (639); regulation of transcription by RNA polymerase III (4); regulation of DNA-templated transcription elongation (52); negative regulation of DNA-templated transcription (296); positive regulation of DNA-templated transcription (582); carbon catabolite regulation of transcription (1); regulation of transcription by glucose (2); regulation of antisense RNA transcription (1); regulation of miRNA transcription (5); regulation of transcription by RNA polymerase V (1); regulation of DNA-templated transcription initiation (23)
